# NONHSAG044958

Organism: Homo sapiens
Source: miEAA, NPInter precursor

microRNAs (2):
- hsa-mir-421
- hsa-mir-206
